# 20054351-Table2

Organism: Homo sapiens
Source: Harmonizome dataset GeneSigDB Published Gene Signatures
Set type: PubMedID
Association: gene-PubMedID associations by PubMedID of publication reporting gene signature
Measurement: association by data aggregation

Genes (49):
MIR133A1, MIR342, MIR140, MIR486-1, MIR449A, MIR197, MIR203A, MIR125A, MIR15A, MIR1-1, MIR362, MIR221, MIR155, MIR33A, MIR224, MIR374A, MIR20A, MIR186, MIR126, MIR10B, MIR452, MIR135B, MIR99B, MIR19B1, MIRLET7B,
MIR501, MIR451A, MIR320A, MIR10A, MIR642A, MIR146A, MIR19A, MIR193A, MIR133B, MIR375, MIR572, MIR152, MIR214, MIR95, MIR30E, MIR223, MIR184, MIR650, MIR139, MIRLET7C, MIR199A1, MIR196A1, MIR196B, MIR130A

Study: PMID:20054351
Link: http://genesigdb.org/genesigdb/signaturedetail.jsp?signatureId=20054351-Table2
